# Spinal cord granuloma

Organism: Homo sapiens
Source: Human Phenotype Ontology gene annotations

An aggregation of macrophages (forming in response to chronic inflammation) localized in or on the spinal cord.

Genes with this phenotype in their diseases (1):
- SYK (spleen associated tyrosine kinase): immunodeficiency 82 with systemic inflammation (OMIM:619381, 1/6)

Identifier: HP:6000257
Parent terms: is a Abnormal spinal cord morphology
